Organism: Danio rerio
Source: Alliance of Genome Resources disease annotations
Evidence codes: IEA electronic annotation

Associated genes (1):
- mtrfr (mitochondrial translation release factor in rescue): implicated via orthology, IEA based on MTRFR (Hsa)

Disease: hereditary spastic paraplegia 55
A hereditary spastic paraplegia that has material basis in mutation in the C12ORF65 gene on chromosome 12q24.
Identifier: DOID:0110807
Synonyms: autosomal recessive spastic paraplegia 55; autosomal recessive spastic paraplegia type 55; SPG55
Parent terms: is a autosomal recessive disease; is a hereditary spastic paraplegia
